Organism: Homo sapiens
Source: miEAA, miRWalk GO mature

microRNAs (86):
hsa-let-7a-5p hsa-let-7b hsa-let-7b-5p hsa-miR-1-3p hsa-miR-100-5p hsa-miR-103a-3p hsa-miR-107 hsa-miR-10a-5p hsa-miR-10b-5p hsa-miR-122-5p hsa-miR-124-3p hsa-miR-125b-5p hsa-miR-126-3p hsa-miR-128-3p hsa-miR-129-5p hsa-miR-1303 hsa-miR-133b hsa-miR-137-3p hsa-miR-140-5p hsa-miR-144-3p hsa-miR-145-5p hsa-miR-148b-3p hsa-miR-149-5p hsa-miR-155-5p hsa-miR-16-5p
hsa-miR-17-5p hsa-miR-181a-5p hsa-miR-181b-5p hsa-miR-185-5p hsa-miR-18a-3p hsa-miR-18a-5p hsa-miR-191-5p hsa-miR-192-5p hsa-miR-193b-3p hsa-miR-195-5p hsa-miR-196a-5p hsa-miR-19a-3p hsa-miR-200a-3p hsa-miR-203a-3p hsa-miR-21-5p hsa-miR-212-3p hsa-miR-214-3p hsa-miR-215-5p hsa-miR-218-5p hsa-miR-22-3p hsa-miR-221-3p hsa-miR-23b-3p hsa-miR-24-3p hsa-miR-25-3p hsa-miR-26a-5p
hsa-miR-26b-5p hsa-miR-27b-3p hsa-miR-296-3p hsa-miR-29a-3p hsa-miR-29b-3p hsa-miR-29c-3p hsa-miR-30a-3p hsa-miR-30a-5p hsa-miR-326 hsa-miR-331-3p hsa-miR-335-5p hsa-miR-340-5p hsa-miR-34a-5p hsa-miR-34b-3p hsa-miR-34b-5p hsa-miR-34c-5p hsa-miR-378a-3p hsa-miR-378a-5p hsa-miR-424-5p hsa-miR-429 hsa-miR-449a hsa-miR-449b-5p hsa-miR-455-3p hsa-miR-484 hsa-miR-520h
hsa-miR-522-3p hsa-miR-577 hsa-miR-590-3p hsa-miR-615-3p hsa-miR-641 hsa-miR-744-5p hsa-miR-9-5p hsa-miR-92a-3p hsa-miR-92b-3p hsa-miR-93-3p hsa-miR-99a-5p

microRNA set: GO0045668 negative regulation of osteoblast differentiation
